microRNA set: neuron projection membrane
Species: Mus musculus
Database: miEAA, miRPathDB GO Cellular component mature

microRNAs (5):
mmu-miR-126a-5p, mmu-miR-27a-5p, mmu-miR-434-3p, mmu-miR-5119, mmu-miR-675-3p
